# MP_ARTERITIS

Organism: Mus musculus
Source: MSigDB 2026.2.Mm, Mammalian Phenotype Ontology

inflammation of the walls of arteries, usually as a result of infection or autoimmune response

Members (11):
Tk1, Fbn1, Chd2, Lpo, Tusc2, Mtap, Ifngr1, Pip, Il1rn, Ssbp2, Timp3

Exact source: MP:0010138
